ABCC8
Homo sapiens, Harmonizome dataset Hub Proteins Protein-Protein Interactions

ATP-binding cassette, sub-family C (CFTR/MRP), member 8. The protein encoded by this gene is a member of the superfamily of ATP-binding cassette (ABC) transporters. ABC proteins transport various molecules across extra- and intra-cellular membranes. ABC genes are divided into seven distinct subfamilies (ABC1, MDR/TAP, MRP, ALD, OABP, GCN20, White). This protein is a member of the MRP subfamily which is involved in multi-drug resistance. This protein functions as a modulator of ATP-sensitive potassium channels and insulin release. Mutations and deficiencies in this protein have been observed in patients with hyperinsulinemic hypoglycemia of infancy, an autosomal recessive disorder of unregulated and high insulin secretion. Mutations have also been associated with non-insulin-dependent diabetes mellitus type II, an autosomal dominant disease of defective insulin secretion. Alternatively spliced transcript variants have been found for this gene. [provided by RefSeq, Dec 2013] (NCBI Entrez Gene Database, 6833)

Link: http://www.ncbi.nlm.nih.gov/gene/6833
Set type: hub protein
Association: protein-hub protein associations from aggregated protein-protein interaction data
Measurement: association by data aggregation

Genes (135):
ABCC8 ACTL6A ACTR8 APOBEC3G AQP9 ARFIP2 ATM ATP6V1B1 AZF1 BTAF1 CACNB3 CCL14 CCT2 CD1A CD40LG CDC14A CDC45 CDK9 CEBPZ CHD1 CLEC14A CLPB CNDP2 COQ4 CPA1
CPA2 DDX23 DIS3 DMAP1 DOT1L EAF1 EFEMP2 ENG EPC1 ESCO1 ESF1 EXOSC7 FHL1 FOXO1 FPR2 FPR3 GCN1 GID4 HAT1 HIF1A ICE2 INO80 IPO5 ITC1 ITGAM
KAT2A KDELR1 KRI1 MCM2 MCM3 MCM4 MCM5 MCM6 MCM7 MDN1 MORF4L1 MUS81 NABP1 NET1 NOM1 ORC1 ORC2 ORC4 ORC6 OTUB1 PEX19 PFKM PHB2 POLR1G PPIP5K1
PSD2 PUM3 PWP2 RFX1 RNF20 RNF4 RO60 RPA2 RPL10 RPL18A RPL30 RPL38 RPL5 RPL7A RPL7AP7 RPLP0 RPS3 RPS5 RUVBL1 RUVBL2 RYBP SACM1L SETD1A SETD2 SIN3A
SIRT2 SLC1A2 SMARCB1 SMARCC1 SMC3 SMC6 SPC24 SPPL3 SPSB1 SRCAP SRF SUPT16H SUPT5H SUPT6H SYS1 TAF1 TAF10 TAF12 TAF4 TAF5 TAF6 TCP1 TGFBI THA1P TRAF3IP2
TRAPPC1 TRIM21 TRRAP TSEN15 USO1 UTP20 VTA1 WDR18 WDR46 ZNF410
